# HYDROXYSTILBAMIDINE ISETHIONATE

Organism: Homo sapiens
Source: DGIdb

Targets (5):
- KDM4E (lysine demethylase 4E): DTC
- POLB (DNA polymerase beta): DTC
- RACGAP1 (Rac GTPase activating protein 1): DTC
- RAD52 (RAD52 DNA repair protein): DTC
- UBE2N (ubiquitin conjugating enzyme E2 N): DTC
